GO term: radial spoke
Species: Bos taurus
Database: Gene Ontology annotations
Description: Protein complex that links the outer microtubule doublet of a 9+2 type ciliary or flagellar axoneme with the sheath that surrounds the central pair of microtubules. Composed of a stalk that attaches to each doublet microtubule and a globular structure (spoke head) that projects toward the central pair of microtubules.
Identifier: GO:0001534
Parent terms: is a protein-containing complex; part of axoneme
Child terms with annotated genes: radial spoke head (3)
Aspect: cellular component
Evidence codes: IBA biological aspect of ancestor; IEA electronic annotation; ISS sequence or structural similarity

Genes annotated directly (3):
- CFAP206 (cilia and flagella associated protein 206): part of, ISS
- DYDC1 (DPY30 domain containing 1): part of, ISS; IBA
- ROPN1L (rhophilin associated tail protein 1 like): part of, IEA; ISS

Genes annotated directly: part of, IEA (4):
RSPH6A, NME5, RSPH4A, IQUB

Further genes annotated to more specific terms (2):
RSPH3, RSPH9
